Adenosis
Homo sapiens, DisGeNET, all sources

UMLS: C0334050
Class: Disease or Syndrome

Score below 0.1, mostly text-mined (8):
- ERG (ETS transcription factor ERG)
- FGF3 (fibroblast growth factor 3)
- MT-CO2 (mitochondrially encoded cytochrome c oxidase II)
- MYCL (MYCL proto-oncogene, bHLH transcription factor)
- PTGS2 (prostaglandin-endoperoxide synthase 2)
- TMPRSS2 (transmembrane serine protease 2)
- INTS2 (integrator complex subunit 2)
- MTCO2P12 (MT-CO2 pseudogene 12)
